Organism: Danio rerio
Source: Alliance of Genome Resources disease annotations
Evidence codes: IEA electronic annotation

Associated genes (3):
- xylt1 (xylosyltransferase I): implicated via orthology, IEA based on XYLT1 (Hsa)
- cant1b (calcium activated nucleotidase 1b): implicated via orthology, IEA based on CANT1 (Hsa), Cant1 (Mmu)
- cant1a (calcium activated nucleotidase 1a): implicated via orthology, IEA based on CANT1 (Hsa), Cant1 (Mmu)

Disease: Desbuquois dysplasia
An osteochondrodysplasia characterized by short stature, joint laxity, scoliosis, and advanced carpal ossification with a delta phalanx.
Identifier: DOID:0060462
Synonyms: Desbuquois Syndrome; micromelic dwarfism with vertebral and metaphyseal abnormalities and advanced carpotarsal ossification
Parent terms: is a polydactyly; is a osteochondrodysplasia; is a Heterotopic Ossification; is a Joint Instability; is a Dwarfism; is a Craniofacial Abnormalities
